Organism: Mus musculus
Source: Gene Ontology annotations
Aspect: biological process
Evidence codes: IDA direct assay; IEA electronic annotation; IGI genetic interaction; IMP mutant phenotype

Genes annotated directly (7):
- Lin28a (lin-28 homolog A): acts upstream of or within, IGI with Trim71 PMID:19898466 | involved in, IEA
- Lin28b (lin-28 homolog B): involved in, IEA
- Mael (maelstrom spermatogenic transposon silencer): involved in, IEA
- Mir154 (microRNA 154): acts upstream of or within, IMP PMID:25959411
- Mirlet7a-2 (microRNA let7a-2): acts upstream of or within, IDA (has input Trim71) PMID:19898466
- Tnrc6c (trinucleotide repeat containing 6c): acts upstream of or within, IMP PMID:22187428
- Trim71 (tripartite motif-containing 71): acts upstream of or within, IGI with Lin28a PMID:19898466

Further genes annotated to more specific terms (27):
Bcdin3d Bmp4 Dgcr8 Dnd1 Elavl1 Elob Elobl Eloc Fmr1 Fxr1 Hnf1a Il6 Mecp2 Mir361 Pum1 Pum2 Ripk1 Stat3 Tent2 Tgfb1 Tial1 Trp53 Trub1 Zc3h10 Zfp36
Zmpste24 Zswim8

GO term: regulation of miRNA-mediated gene silencing
A process that modulates the rate, frequency, or extent of the downregulation of gene expression through the action of microRNAs (miRNAs).
Identifier: GO:0060964
Synonyms: regulation of gene silencing by microRNA; regulation of gene silencing by miRNA
Parent terms: is a regulation of post-transcriptional gene silencing by regulatory ncRNA
Regulates: regulates miRNA-mediated post-transcriptional gene silencing
Child terms with annotated genes: negative regulation of miRNA-mediated gene silencing (19); positive regulation of miRNA-mediated gene silencing (12)
